# endosomal transport

Organism: Drosophila melanogaster
Source: Gene Ontology annotations
Aspect: biological process
Evidence codes: IBA biological aspect of ancestor; IDA direct assay; IEA electronic annotation; IGI genetic interaction; IMP mutant phenotype; ISS sequence or structural similarity; NAS non-traceable author statement; TAS traceable author statement

The directed movement of substances mediated by an endosome, a membrane-bounded organelle that carries materials enclosed in the lumen or located in the endosomal membrane.

Genes annotated directly (28):
- ATP6AP2 (ATPase H+ transporting accessory protein 2): involved in, IMP PMID:23292348
- car (carnation): involved in, ISS PMID:23351085
- CCDC53 (Coiled-coil domain containing 53): involved in, NAS PMID:20498093
- CG5498 (uncharacterized protein): involved in, ISS
- dor (deep orange): involved in, ISS PMID:23351085
- ema (endosomal maturation defective): involved in, IGI with Vps16A PMID:20194640; IBA
- FAM21 (Family with sequence similarity 21): involved in, NAS PMID:20498093
- gzl (godzilla E3 ubiquitin protein ligase): involved in, IMP PMID:23353890
- Hap40 (Huntingtin-associated protein 40 kDa): involved in, NAS PMID:35853002
- Hrs (Hepatocyte growth factor regulated tyrosine kinase substrate): involved in, IMP PMID:20422006; IMP (has input rho) PMID:27056762
- htt (huntingtin): involved in, NAS PMID:35853002
- l(2)gd1 (lethal (2) giant discs 1): involved in, IMP PMID:17084357; IMP PMID:17084358
- Lamtor1 (Late endosomal/lysosomal adaptor, MAPK and MTOR activator 1): involved in, IEA
- Rab5 (Rab5): involved in, IMP (has input mys) PMID:38367779
- Rab7 (Rab7): involved in, IMP PMID:11136982; TAS PMID:11136982
- S (Star): involved in, IDA PMID:17304216; IBA
- Stam (Signal transducing adaptor molecule): involved in, IMP PMID:20422006; IMP (has input rho) PMID:27056762; ISS
- Strump (Strumpellin): involved in, NAS PMID:20498093
- SWIP (Strumpellin and WASH-interacting protein): involved in, NAS PMID:20498093; ISS; IBA
- Vha68-2 (Vacuolar H[+] ATPase 68 kDa subunit 2): involved in, IMP PMID:23292348
- Vps11 (Vacuolar protein sorting 11): involved in, ISS PMID:23351085
- Vps16A (Vacuolar protein sorting 16A): involved in, IGI with ema PMID:20194640; IBA; ISS PMID:23351085
- Vps16B (Vacuolar protein sorting 16B): involved in, ISS PMID:23351085
- Vps2 (Vacuolar protein sorting 2): involved in, IMP PMID:23676709
- Vps25 (Vacuolar protein sorting 25): involved in, IMP PMID:16256743
- Vps33B (Vacuolar protein sorting 33B): involved in, ISS PMID:23351085
- Vps8 (Vacuolar protein sorting 8): involved in, ISS PMID:23351085
- wash (washout): involved in, NAS PMID:20498093

Genes annotated directly: involved in, IBA (11):
- Als2 (Amyotrophic lateral sclerosis 2)
- Arl8 (ADP ribosylation factor-like 8)
- Blos1 (Biogenesis of lysosome-related organelles complex 1, subunit 1)
- Blos2 (Biogenesis of lysosome-related organelles complex 1, subunit 2)
- Dap160 (Dynamin associated protein 160)
- Eps-15 (Epidermal growth factor receptor pathway substrate clone 15)
- Reps (RALBP1 associated Eps domain containing)
- Sara (Smad anchor for receptor activation)
- SH3PX1 (SH3 and PX domain containing 1)
- Snapin (SNAP associated protein)
- Vps4 (Vacuolar protein sorting 4)

Complexes and other annotated entities (2):
- Huntingtin-HAP40 endosomal complex: involved in, NAS PMID:35853002
- WASH complex: involved in, NAS PMID:20498093

Further genes annotated to more specific terms (107):
Actn3, shrb, CG13784, CG10254, ex, Bulli, CG15099, CG1116, GCC185, Synj, Snx6, TBC1D5, sky, Rab9Fa, brun, IPIP, Ccz1, Vps52, Trs20, CG6005, Grip, Lrrk, Exo84, nuf, CG9951,
Rich, CG33635, lap, CG4074, AnxB9, Rab6, Pldn, Chmp1, Mon1, Rab9Fb, Vps35, Rbcn-3A, Vta1, CG17660, Rab9E, Vps50, mop, CG2747, Vps36, Snx3, CG9067, Mer, Sec5, Snx1, scrib,
Snx27, Ubc6, IKKepsilon, MICAL-like, CG18659, lsn, CG15012, mTor, Rho1, Dysb, Ehbp1, Vti1a, shi, Rab11, Rab9, Sec15, CHMP2B, Vps37B, Syx6, wkd, CG30423, Klp98A, Sec6, Vps53, Ist1,
EndoA, scat, Rab35, g, Sbf, TSG101, mon2, Rab9D, Vps60, fwe, Vps20, Rab9Db, Arl5, Snx16, Past1, Mvb12, kst, Syt1, Rab14, Vsp37A, CG2224, Vps51, SIDL, TBC1D23, RabX2,
Vps29, Vps24, Rab8, Vps28, CG8202, Vps26, Snx17

Identifier: GO:0016197
Synonyms: endosome localisation
Parent terms: is a vesicle-mediated transport; is a intracellular transport
Child terms with annotated genes: endocytic recycling (53); endosome transport via multivesicular body sorting pathway (32); retrograde transport, endosome to Golgi (41); vesicle-mediated transport between endosomal compartments (8); synaptic vesicle endosomal processing (14)
